Organism: Homo sapiens
Source: DisGeNET, all sources
Class: Disease or Syndrome

Score 0.3 or more (2):
- PIEZO2 (piezo type mechanosensitive ion channel component 2)
- ZEB2 (zinc finger E-box binding homeobox 2)

Score below 0.1, mostly text-mined (6):
- GEMIN2 (gem nuclear organelle associated protein 2)
- SCAF11 (SR-related CTD associated factor 11)
- NHERF2 (NHERF family PDZ scaffold protein 2)
- CHST14 (carbohydrate sulfotransferase 14)
- NLRP3 (NLR family pyrin domain containing 3)
- RET (ret proto-oncogene)

Disease: MARDEN-WALKER SYNDROME
UMLS: C0796033
